# MIEF2

Organism: Homo sapiens
Source: miEAA, miRTarBase mature

microRNAs (29):
hsa-miR-181c-3p, hsa-miR-1909-3p, hsa-miR-214-3p, hsa-miR-24-3p, hsa-miR-3157-5p, hsa-miR-329-3p, hsa-miR-3619-5p, hsa-miR-362-3p, hsa-miR-4269, hsa-miR-4291, hsa-miR-4301, hsa-miR-4437, hsa-miR-4514, hsa-miR-4690-3p, hsa-miR-4692, hsa-miR-4742-5p, hsa-miR-5000-5p, hsa-miR-5088-5p, hsa-miR-548l, hsa-miR-5685, hsa-miR-593-5p, hsa-miR-6132, hsa-miR-6504-3p, hsa-miR-6715b-5p, hsa-miR-6722-3p,
hsa-miR-6836-5p, hsa-miR-6856-3p, hsa-miR-761, hsa-miR-922
